GO term: presynaptic dense core vesicle exocytosis
Species: Danio rerio
Database: Gene Ontology annotations
Description: The secretion of molecules (e.g. neuropeptides and neuromodulators such as serotonin and dopamine) contained within a membrane-bounced dense in response to increased presynaptic cytosolic calcium levels.
Identifier: GO:0099525
Parent terms: is a calcium ion-regulated exocytosis of neurotransmitter; is a neuronal dense core vesicle exocytosis
Aspect: biological process
Evidence codes: IBA biological aspect of ancestor

Genes annotated directly (1):
- stxbp1a (syntaxin binding protein 1a): involved in, IBA
